RPS6KC1
Homo sapiens, miEAA, NPInter mature

microRNAs (19):
hsa-miR-30c-1-3p, hsa-miR-3129-5p, hsa-miR-30a-3p, hsa-miR-656-3p, hsa-miR-221-3p, hsa-miR-219a-2-3p, hsa-miR-30e-3p, hsa-miR-331-3p, hsa-miR-578, hsa-miR-942-5p, hsa-miR-410-3p, hsa-miR-889-3p, hsa-miR-1228-3p, hsa-miR-30b-3p, hsa-miR-2117, hsa-miR-30d-3p, hsa-miR-4273, hsa-miR-643, hsa-miR-2054
